ZNF385A (Homo sapiens): relations recorded in curated interaction databases

ZNF385A interacts with CEP57 (BioGRID) [PMID 23443559]; DCAF15 (BioGRID) [PMID 31452512]; ESR1 (IntAct/BioGRID) [PMID 31527615]; FOXA1 (BioGRID) [PMID 30572598]; HNRNPL (BioGRID) [PMID 28611215]; MIR1-1 (BioGRID) [PMID 28431233]; MIR155 (BioGRID) [PMID 28431233]; MIR19A (BioGRID) [PMID 28431233]; MIR19B1 (BioGRID) [PMID 28431233]; MIR19B2 (BioGRID) [PMID 28431233]; MIR34C (BioGRID) [PMID 28431233]; MIR9-1 (BioGRID) [PMID 28431233]; MIR9-2 (BioGRID) [PMID 28431233]; MIR9-3 (BioGRID) [PMID 28431233]; MYC (BioGRID) [PMID 35013218]; MYCN (BioGRID) [PMID 35013218]; OGT (BioGRID) [PMID 32994395]; PLEKHA4 (BioGRID) [PMID 31091453]; PRNP (BioGRID) [PMID 36543142]; RIGI (BioGRID) [PMID 32513696]; SLC16A11 (IntAct) [PMID 28666119]; TP53 (IntAct) [PMID 17719541]; UBB (IntAct) [PMID 17719541].